Organism: Caenorhabditis elegans
Source: WormEnrichr library PPI Hubs BioGRID 2018
Set type: interaction partners of the named gene

Genes (9):
rabx-5 F01G12.6 F07C6.4 gldi-4 gei-4 rfl-1 twnk-1 cdc-26 nhr-111

Gene set: rabn-5
